tRNA uridine(34) acetyltransferase activity
Dictyostelium discoideum, Gene Ontology annotations

Catalysis of the reaction: acetyl-CoA + H2O + S-adenosyl-L-methionine + uridine(34) in tRNA = 5'-deoxyadenosine + carboxymethyluridine(34) in tRNA + CoA + 2 H+ + L-methionine.

Identifier: GO:0106261
Parent terms: is a acetyltransferase activity; is a catalytic activity, acting on a tRNA
Aspect: molecular function
Evidence codes: IDA direct assay; IEA electronic annotation; ISS sequence or structural similarity

Genes annotated directly (1):
- elp3 (GCN5-related N-acetyltransferase): enables, IDA PMID:32609816; IEA; ISS
